Organism: Homo sapiens
Source: miEAA, miRTarBase mature

microRNAs (1):
- hsa-let-7e-5p

microRNA set: RHBDD2
